Organism: Homo sapiens
Source: Harmonizome dataset GAD Gene-Disease Associations
Set type: disease
Association: gene-disease associations curated from genetic association studies
Measurement: genetic association by data aggregation from genome-wide association and other genetic association studies

Genes (11):
- ACE (angiotensin I converting enzyme)
- ADD1 (adducin 1)
- AGT (angiotensinogen)
- AGTR1 (angiotensin II receptor type 1)
- CYP11B2 (cytochrome P450 family 11 subfamily B member 2)
- EDN1 (endothelin 1)
- IGHMBP2 (immunoglobulin mu DNA binding protein 2)
- IL1RN (interleukin 1 receptor antagonist)
- SCGB1A1 (secretoglobin family 1A member 1)
- TFRC (transferrin receptor)
- TRA (T cell receptor alpha locus)

Gene list: iga nephropathy
A chronic form of glomerulonephritis characterized by deposits of predominantly immunoglobulin A in the mesangial area (glomerular mesangium). Deposits of complement C3 and immunoglobulin G are also often found. Clinical features may progress from asymptomatic hematuria to end-stage kidney disease. (Experimental Factor Ontology, EFO_0004194)
